# thyroid dyshormonogenesis 5

Organism: Homo sapiens
Source: Alliance of Genome Resources disease annotations
Evidence codes: IAGP association of genotype and phenotype

A familial thyroid dyshormonogenesis that has material basis in homozygous or compound heterozygous mutation in DUOXA2 on chromosome 15q21.1.

Associated genes (1):
- DUOXA2 (dual oxidase maturation factor 2): implicated, IAGP

Identifier: DOID:0112184
Synonyms: congenital hypothyroidism due to dyshormonogenesis, 5; DUOXA2-related condition; genetic defect in thyroid hormonogenesis 5; TDH5; THYROGLOBULIN SYNTHESIS DEFECT
Parent terms: is a autosomal recessive disease; is a familial thyroid dyshormonogenesis
